# somite

Organism: Danio rerio
Source: FishEnrichr library Anatomy GeneRIF
Set type: genes linked to the term through PubMed papers that mention both

Genes (14):
dlx4b, aplnra, her1, her7, rap1b, dlx3b, emx3, itga5, pou5f3, lbx2, her12, her15.2, itgb1a, cxcl12a
